ABpraapa
Caenorhabditis elegans, WormBase anatomy annotations

embryonic cell

Identifier: WBbt:0006302
Parent terms: is a embryonic cell

Genes expressed here (6):
- egl-18 (Putative transcription factor egl-18): WBPaper00004833
- elt-6 (Transcription factor elt-6): WBPaper00004833
- hcp-3 (Histone H3-like centromeric protein hcp-3): uncertain, WBPaper00005281
- hlh-2 (Helix-loop-helix protein hlh-2): WBPaper00002826
- pes-1 (Forkhead box protein pes-1): WBPaper00001926
- ten-1 (EGF-like domain-containing protein;Teneurin-1;Tox-GHH domain-containing protein): WBPaper00025239

Genes expressed here: WBPaper00040986 (34):
alr-1, aptf-4, attf-2, B0310.2, C25D7.10, cnd-1, dhhc-10, die-1, dsl-1, egl-27, F16B12.6, fkh-4, hlh-3, hmg-1.2, hsp-3, isw-1, lin-1, lin-13, lsy-27, mep-1, mml-1, nfyb-1, saeg-2, sdc-2, sdz-28,
sdz-38, skr-8, sup-37, swsn-7, T22C8.3, tbx-11, tlp-1, unc-130, ZK185.1
